tooth agenesis
Rattus norvegicus, Alliance of Genome Resources disease annotations

A tooth disease characterized by failure to develop one or more missing teeth.

Identifier: DOID:0050591
Synonyms: familial tooth agenesis; hypodontia; oligodontia; reduced number of teeth; selective tooth agenesis
Parent terms: is a Tooth Abnormalities
Child terms with annotated genes: ADULT syndrome (1); anodontia (21)
Evidence codes: IEA electronic annotation

Associated genes (10):
- Bmp2 (bone morphogenetic protein 2): implicated via orthology, IEA based on BMP2 (Hsa)
- Bmp4 (bone morphogenetic protein 4): implicated via orthology, IEA based on BMP4 (Hsa)
- Eda (ectodysplasin-A): implicated via orthology, IEA based on EDA (Hsa)
- Grem2 (gremlin 2, DAN family BMP antagonist): implicated via orthology, IEA based on GREM2 (Hsa)
- Lrp6 (LDL receptor related protein 6): implicated via orthology, IEA based on LRP6 (Hsa)
- Msx1 (msh homeobox 1): implicated via orthology, IEA based on MSX1 (Hsa)
- Pax9 (paired box 9): implicated via orthology, IEA based on PAX9 (Hsa), Pax9 (Mmu)
- Tspear (thrombospondin-type laminin G domain and EAR repeats): implicated via orthology, IEA based on TSPEAR (Hsa)
- Wnt10a (Wnt family member 10A): implicated via orthology, IEA based on WNT10A (Hsa)
- Wnt10b (Wnt family member 10B): implicated via orthology, IEA based on WNT10B (Hsa)

Further genes annotated to more specific terms (19):
Polr3gl, Mmp13, Ikbkg, Gli3, Hmgn2, Kdf1, Cst6, Dkk1, Antxr1, Mmp9, Nfkbia, Lef1, Polr3a, Shh, Traf6, Pitx2, Edaradd, Tp63, Edar
